# SETDB1 (SET domain bifurcated histone lysine methyltransferase 1) (part 4 of 5)

Organism: Homo sapiens
Source: GTRD 20.06
Method: at least one ChIP-seq meta-cluster of the factor in the promoter, -1000 to +100 bp from the transcription start site

Bound genes, continued:
NTAN1, NDUFC1, TNRC6B, UPP1, TNFSF4, AL022157.1, RWDD3-DT, LRIG2-DT, CDADC1, PGD, INTS9, NCR1, ITGA7, MEGF11, LPAR1, GTF3C1, JPT2, RPS6KC1, GCC2-AS1, MPRIP, ENSG00000259529, ZNF512B, GTF2H4, ATP2A3, AIFM1,
CAMTA1, GOLPH3L, ENSG00000270332, TCEA2, MEG3, RNF215, DERL2, RPL7P17, ENSG00000260992, SRP14P4, LINC01270, CDIPT, RPS8, NUDT12, NHLRC3, R3HDM1, MARVELD1, VCPKMT, RNU1-1, EBPL, UBBP4, MADD, AC073957.1, PFKL, SNX30,
CLSPN, ZNF337-AS1, MIR5088, UBXN2B, KPNA2, SNORD45C, KDM3B, ARHGAP23, SNX1, NAA40, KLHL40, PCGF1, TRBV7-5, RPS10, EOLA2-DT, CLDN5, RPL21P74, ENSG00000230400, DNA2, ENSG00000187695, PIK3C3, ELMO1, PRKCZ-DT, KLHDC8B, ATP2A1-AS1,
RETSAT, CHMP4A, BBS9, BABAM1, TAF10, ZNF736, TFAM, RBBP5, RNU6-630P, ENTPD3-AS1, SH2D3C, ENSG00000236869, LINC00933, NME6, NRN1L, TIMM21, ENSG00000271119, HDAC2, TADA3, TPST2, TTI1, ZFP62, IFFO1, EHBP1, TRIB2,
RPP14, CORO1C, DLGAP4-AS1, AL162591.2, SULF2, ENSG00000267765, PNO1, ENSG00000262660, MATCAP1, FSIP1, CDK2AP1, SERTAD1, ANPEP, PPP1R10P1, MAP2K7, MEIS2, LOC124901582, TCF20, LRCH4, IL20, ZNF548, ENSG00000111850, GOLGB1, TMEM250, LRBA,
KGD4, POLE, ENSG00000279681, MIR6799, ADAMTSL5, AF241728.1, PRRG3, AC027279.1, CEP131, NHSL3, MDH1, RGMB, RASGRP3, RPRD2, ZBTB45, TFEB, COL16A1, LSMEM1, ZNF33B, LOXHD1, PIP4P1, AC142472.1, UBQLN2, AL022328.1, ARID5B,
CLDN16, PRR14, TTLL11, SEC61G-DT, AL592494.2, FOXD3, POLR2H, NQO2-AS1, RBMX2, E2F8, PRRC2B, TACC3, MYH14, FN1, ZBED11, RNF168, UCMA, TLE3, ITGB4, LRG1, ENSG00000283023, MRPL22, H4C1, OIP5-AS1, TUSC2,
CTBP2, IQCB1, VPS8, BCLAF1, THUMPD3-AS1, HAPSTR1, RCOR3, RPL7A, GADD45B, ZNF341-AS1, INSL4, PATZ1, AC012313.7, GNG4, PRKD2, MIR1289-1, PJA2, RAB3IL1, AC006299.1, INSIG2, TRAPPC11, METTL5, RN7SL824P, GRAMD4, SLC25A38,
AP001267.2, ENSG00000253395, PCNP, ZDHHC8BP, HMGB2, CDC40, ERLIN2, PRDX5, MDC1, ENSG00000260404, ENSG00000280778, IPPK, RNF38, ENSG00000275646, RTN4R, AGAP3, ENSG00000248878, ZCCHC2, RNU2-2, SLC26A11, TRIM59, AP000640.1, SETDB2, PIK3CA, GOLGA3,
FBXL6, ENSG00000225063, RNFT1, MIR6081, ANKRD28, SRSF7, VPS13D, PLCB2, ENSG00000216621, PIF1, PSMA3, PLSCR1, DNAJC17, WIPF2, MIR638, SENP5, MIF4GD, KLHL36, SMC4, AC011498.6, C12orf43, CYYR1, PDPR2P, ENSG00000235790, AL359878.1,
ZKSCAN8, RN7SL1, BRCC3, LIPT2-AS1, IL6, ATRAID, VAPB, LINC02314, MGAT5B, RTN4, FAIM, ENSG00000236200, MIR6892, MRPL38, MIR7850, BCAP29, STK38L, HINT1, SCAMP1, OGFOD2, PPP2R5B, SMG5, ANKHD1-EIF4EBP3, BSG, DYNC1I1,
ENSG00000174715, PTCD1, RND3, MIPEP, GNE, TGFBR3, DRC4, DMPK, FIBCD1, GK, LOC101929130, ENSG00000159712, ZNF740, ENSG00000270136, EEF1AKMT3, SYNC, INO80B-WBP1, NPHP1, PBX1, LINC03065, COX6CP7, MTR, DNTTIP1, LINC02276, SLC2A8,
ESD, HLCS-AS1, BMS1P4, CACNA1C-IT2, AAMDC, PDE1C, AACS, PRRG2, ZSWIM2, ENSG00000260000, NOLC1, ENSG00000277602, ENSG00000224856, PRAG1, ENSG00000279641, AL121761.1, SRSF1, B3GNT8, PDZRN3, ACBD3, SIRT3, ELOA-AS1, FCRLA, TARM1, MAJIN,
LINC00339, SLC41A3, MSI2, RNU6-263P, AC121338.1, TRAF6, NUP88, SBF2, AC013762.1, CIT, ENSG00000260803, CIART, PSME3IP1, ENSG00000256594, MIR3622B, LYL1, HLTF, MINK1, DGKA, SNAPC5, CSAD, NLGN1, CSE1L-DT, ENSG00000273155, MRPL58,
KLF14, CHRNA4, EPB41L4B, H2BC8, AP001363.2, ENSG00000171714, AL137027.1, AC121338.2, QTRT1, EHHADH, HCG25, TBR1, ZMYND8, MYO9A, LIMD1, TMEM229B, ZNF311, NRXN1, LOC127814295, UBE2D1, HNRNPL, RNU6-1310P, ENSG00000272931, MRRF, NMRAL1,
SERAC1, LINC03146, NEIL1, HDAC5, MIR3124, PNKD, NF1, MINAR1, ENSG00000267740, DNTTIP2, ANKLE2, RAB21, ENSG00000271538, NOXO1, ENSG00000267188, AL031665.2, ACVRL1, SOFU1, PSMA4, SSR4, ZNF727, RADX, ENSG00000124224, NEK8, ENSG00000224358,
ENSG00000279259, H4C5, ZNF202, VEGFA, CDK20, AL358613.2, IL9, RNF139, TSPAN12, WDR25, FRS3, TTLL7, GORASP2, CLK2, MPDU1, ENSG00000226212, INMT-MINDY4, AFMID, TP53BP1, RCL1, AC010325.2, PTPN22, CELF2, KPNA3, DERL3,
ENSG00000259215, PLOD1, ZNF232-AS1, AC068790.6, ZNF518B, ENSG00000246560, TMEM245, TWF2, NPW, ROBO3, PARD6B, COPS8, AC024361.3, AMN, PDE4D, HIKESHI, DUSP12, ENDOG, SNORD42B, ENSG00000245694, DUT, RPL21P124, CDIP1, SACM1L, CBY1,
ANGPTL8, FAM240A, SPIN2B, HOMER2, OTUD7B, ZNF575, ALDH6A1, SCARA5, TUBA8, EXOC5, ALS2, ENSG00000227540, ANP32E, ENSG00000233008, ATIC, MEF2D, TMEM14B-DT, FBN1, SLX9, CCDC88C, PRMT5-DT, ENSG00000182912, HCG9, KIZ, EDEM2,
ENSG00000241621, SART1, NFS1, AARSD1, ENSG00000267110, ENSG00000279306, FOSL2, CCDC180, ENSG00000272298, THOP1, ENSG00000256591, MIR6750, ARHGAP26, ADI1, MIR759, AL354919.1, PLXNA2, UBXN7, HOXB3, AJUBA, ENSG00000256028, HOXA1, FOXK1, TRBV20-1, RBM17,
DOK4, ENSG00000237963, THBS4, RNA5SP493, ALLC, SEC62, LRRC23, RNF32, ENSG00000186854, ABCG2, TAX1BP3, MYORG, NDUFB5, ENSG00000253618, RBM25, DPM2, OBI1-AS1, ENSG00000226133, MAPK7, EXTL3, ZNF623, ZNF569, DCAF13, AMOTL2, SPATA41,
CYP4V2, ABCA4, WNT1, C10orf53, PLAC8, ENSG00000226853, ZNF830, RCN1, ARVCF, TOMM22, SPATA7, ZFYVE28, ENO1-AS1, WDTC1, CHN2, CPNE1, ENSG00000255073, ENSG00000236008, ARL3, WDR45, KBTBD11, FEZF1-AS1, DALRD3, DTNA, CENATAC,
OAS3, FIRRE, MIR1226, HDAC8, CBLL1-AS1, ELP5, AC012574.1, SNX18, AC007637.1, ENSG00000250339, ZNF527, CLPB, ALG3, MAPKBP1, DICER1-AS1, FCRL1, ENSG00000262633, PMEL, LINC01013, YTHDC2, LINC02028, LINC02166, AL133551.1, PPP1R26, FLRT3,
PXN-AS1, LINC01985, DPP3, EXD1, CACNA1E, IRGQ, RFPL2, MTCH2, LOC100652758, VCAN, RNU7-60P, C4orf54, HACD1, NAA50P2, AC023790.2, LOC102724323, DENND4B, PRKAR1A, YRDC, ATAD2B, KARS1, RUNDC3A, CIB4, DROSHA, ACOT8,
GNA15-DT, EIF2S2, GNAS, CC2D1A, STPG3-AS1, ZNF667-AS1, SDHD, AC127024.2, FASTKD2, ENSG00000265257, ENSG00000262879, GABBR2, TDRD7, CCDC134, RIMOC1, TMEM72, DUS4L, TBX2, BOLA3, RN7SL636P, PHTF2, CCDC90B, MRPS21, MAP1LC3B, PMEPA1,
PDCL3, SNHG26, KIF18B, ENSG00000236255, MAMSTR, AMOTL1, UBQLN1-AS1, ZDHHC6, AL008718.2, SYTL4, BAD, ZSCAN25, TRBV28, ENSG00000253720, SLC2A4, H4C13, KSR1, IDH1-AS1, CYTL1, ALDH16A1, AC084864.1, PMF1, ENSG00000226055, GPR68, ADCY8,
TMEM175, IDH3G, MIR545, DNAJA1, ENSG00000253582, CLK4, RNVU1-22, LINC01756, ENSG00000280671, UBFD1, ST8SIA1, BEX4, RBM8A, USH1G, VKORC1, IGLV4-69, SGO1, ANAPC5, MIR4458HG, PDGFRA, ENSG00000280186, FGF8, BMS1P4-AGAP5, NUDT3, GRK3-AS1,
TARS1, MIR6790, MTMR2, PRKDC, ENSG00000278144, CD44, COG4, ENSG00000258793, ENSG00000226239, USP40, SNAI1, LRP4-AS1, CAPN10, GRPEL1, SNHG15, RABGAP1L-DT, SEC24B-AS1, ENSG00000217801, ZNF638, CENPC, KIF15, ALDH1A3-AS1, SPRY4, TMEM126B, RGR,
PCMTD2, TTC16, TSPAN15, ABHD16B, WDR5, CCDC25, CYP1B1, RPL36P12, BCL10, ARL2-SNX15, ENSG00000249661, RPS24, TAOK2, CSF2, PSIP1, GNB1, ZNF77, VGF, THUMPD2, ARHGAP4, ANKRD62, ARL4A, RECQL5, B3GAT3, UBA6,
SLC27A3, CAPS, XRCC4, GSPT1, NDUFB9, ENSG00000271048, YEATS4, MAGED2, ADPGK, RBPJL, SNX19, ANO4, ENSG00000231471, ENSG00000258620, CCDC107, UBQLN4, SLC3A2, ENSG00000280089, GUSBP11, IGLV1-36, VMA12, NFE2L1-DT, EHD1, URAHP, ZC3H13,
ENSG00000273595, AL445237.1, ZNF333, F12, RAD9B, RNU2-63P, NEK6, SYNGR1, H2AC6, LINC03014, SMIM10, ROR1-AS1, LSG1, MRPS27, SLC30A5, SAP30L-AS1, AL031985.3, VIM, LINC01356, FLT3LG, ENSG00000233639, ZNF576, RNU5B-1, PURPL, BBS10,
GIHCG, CKAP2-DT, ENSG00000250600, PRRT1, EFEMP2, EFCAB7, LTBR, UBL7-DT, ADGRD2, AC079305.1, ZNF620, ATP1B3, VPS16, PTDSS1, CDK12, ALG6, SEMA3F, MRPL53, CIZ1, SNX5, TMCO1, TRMT61B, PARP10, ZNF818P, CPQ,
ENSG00000234233, STAT5B, CDH11, FLCN, SPOP, INTS2, BOC, LINC02125, AC008438.2, LINC01409, ENSG00000253111, AC005746.2, SH2B2, ZNF681, LOC124900237, MAFG, AC134349.1, RARA-AS1, IL24, MTCP1, PDRG1, MAP1LC3B2, ENSG00000244573, RC3H1-DT, MIR548O,
ZNF692, LINC01448, TMEM170A, ATP7A, TRIM56, SPIN1, AP1S1, TBCCD1, KIF11, ENSG00000258311, ALKBH3, CCT6P1, RPL19, AL049747.1, RN7SL680P, AL162231.2, ENSG00000253695, SENP1, ENSG00000225914, ITM2C, DNAI1, DMRT2, KIF20B, GSTK1, PAN2,
ENSG00000203363, SDHAF2, XRN1, COPB2, EFR3B, ZNF7, ZNF385A, ENSG00000247735, RIC8A, KIF22, PAIP2B, EXOC3, MIIP, ELN, LYPLA1, ZNF816-ZNF321P, RRS1-DT, PTEN, NSUN5, RAB18, ENSG00000230124, FMR1-AS1, ENSG00000273184, SNAP23, ENSG00000235081,
CCDC162P, ENSG00000283627, NT5C, FBXO25, SLC67A1-AS, MAIP1, LINC01098, HLA-E, HIP1, PCMT1, MIR1271, ZNF165, ZNF229, ENSG00000259320, CD82, YME1L1, MAML1, JMJD4, CASP7, ENSG00000261886, LINC02851, ENSG00000255326, DLK2, ZNF674, BMS1,
WDFY4, SLC9A8, ZNF121, BHLHE40-AS1, AVP, SNORD55, AC036222.1, BORA, SLC12A5, ATF6, SPNS1, ENSG00000239263, AP003100.1, DHX9, LINC02577, ARF4, EML2, C17orf75, CDC37L1-DT, AC027088.1, GPAT3, RSF1, ANXA11, MTG2, ENSG00000214669,
ZFAND6, FKBP10, CYP2E1, AL008628.1, MIB1, MAZ, LRRC56, COX15, SOCS4, AFF1, SERINC4, TEX101, ENSG00000215483, ENSG00000254286, DELE1, TRIM69, SDHAF3, GNL2, TMLHE, CEACAM1, MYO7A, TBC1D32, IFI30, C19orf38, DAPK3,
PPIH, ANKRD36, TFAP2A, ENSG00000205579, STK11IP, PTGES, STX10, PLPPR3, WDR82, PGBD2, IDH2, LINC02321, NUTM1, COP1P1, KDM1B, TNFRSF10A, DNAJB1, AC092295.1, AL139384.2, DGLUCY, ABL2, LPGAT1-AS1, ENSG00000273272, ENSG00000229358, NAA80,
FZD4, STAG2, TASOR, IGSF8, PWP1, NHLRC2, GLUD1P2, PRSS16, TOP2B, ZFP37, GTF3C2, NUP42, KDSR, NASP, ZNF416, ZNF433, DMRTB1, ELMO2, ANTKMT, NEDD1, RNU6-92P, ENSG00000241990, PLSCR3, ENSG00000176998, ENSG00000261002,
CUL3, ATXN1L, DHX37, CHD1L, SLBP, LOC105375781, BLOC1S6, ENSG00000234773, PFKFB4, MAPRE2, AMACR, AKAP9, PRKAR2B, AC087190.2, ENSG00000230555, POLR2E, IQSEC1, ENSG00000141858, RAB11B, POLR2F-AS1, ARHGEF10L, SIRT4, SLC38A8, TIGD1, INIP,
ZCCHC24, CZIB-DT, RPAP2, DNAH6, RNU2-23P, ARHGEF4, SELENOW, DDX46, KDELR1, MTF1, GID8, MAEA, TBC1D8-AS1, R3HCC1L, DAP3, FOXRED2, ENSG00000250726, ENSG00000264575, PLXNB1, HM13-AS1, FARSB, MSC, ENSG00000256007, EFCC1, PCBP4,
WIF1, AP000879.2, ENSG00000238123, ZNF766, ZFP28-DT, VIRMA, AC026358.1, LINC02981, MGST3, ID3, AC087276.2, C3orf38, KRABD1, EMC2, GINS1, IKZF5, ZNF652, AL049780.2, MMP2, TRIM26, AC010198.1, SSU72-AS1, ENSG00000279691, SCYL1, AL359382.1,
RBFADN, ENSG00000277466, UBN2, EPHB3, RAD54L, SNORD36C, ASXL1, NECTIN1, EXOC7, C6orf89, TMEM131L, KRT89P, ENSG00000259867, WT1-AS, BUB1B, RTEL1, LINC01162, CEBPZ, PCBD2, ELN-AS1, BLOC1S4, SMPD1, PRDM16, VAV2, CLCN2,
LINC01056, C11orf91, ACTN2, LBX2, ANKRD39, NFE2L3, CLDN12, RBMS1, RRAGA, SNHG8, ENSG00000272410, ENSG00000264914, GATA6, MYO3B-AS1, REEP6, Telomerase-vert, ARHGEF10, TRIM58, NAPEPLD, ENSG00000253552, EFHD1, ANKRD24, ABRAXAS2, ACOX2, ZNF343,
PIK3IP1, ZSCAN26, ENSG00000271918, GPBP1, METTL6, MORC1, TWIST1, AL158151.3, ATP5MFP7, DHRS3, TEPSIN, CELSR3, CA8, TIGD7, TMEM41B, MIR4512, WFDC2, ATP5IF1, RANBP2, ZNF652-AS1, HSPA4, DNLZ, ENSG00000272663, LINC00941, LOC100288637,
TMEM232, FBXL9P, ENSG00000254979, BCL2L2-PABPN1, FGF1, RNASET2, KAT7, HOXA9, MIR2113HG, BUB3, ZNF268, CDC37L1, PMVK, VEZF1, AC139530.1, ENSG00000283236, NEFHP1, AC130343.2, AC067969.2, TMEM67, REXO2, PNPLA7, ESAM, ALDH9A1, HSF2,
JMJD1C, FBXO27, OLIG2, AXDND1, AP000697.1, SPAG4, HMGCS1, SEH1L, PNRC2, TEX28, NRSN2, MAN1C1, RBM15, AL121944.1, AGPAT5, AQP4, GPR37, PRR4, ATM, MTMR4, SUPT4H1, NFASC, ENSG00000262831, RRP15, KASH5,
ENSG00000252537, SPCS2, GIPC1, LINC00958, MRPL3, NUBP2, RSPH3, DIS3, TRIM71, EIF2S1, P2RY6, KANK1, TMEM237, HTR7P1, SOD2, METTL3, SPRY1, MIR4754, ZNF649-AS1, STAT2, CDC20-DT, RNU5E-6P, NPC2, POFUT1, MATK,
MTX2, NECAP1, ENSG00000237379, ACADS, ENSG00000230310, AC009133.2, ENSG00000280331, KDELR3, PDLIM7, ENSG00000184414, ENSG00000274086, EVC, AL513122.2, LINC01266, LNP1, ENSG00000103200, GINS3, MIR5696, GGA3, ENSG00000283332, H2AX, ZZZ3, STING1, LINC02930, AC100791.3,
PTGFRN, KAT2A, PBK, ITPRIPL2, ENSG00000254699, TARS3, THEM6, RWDD2B, AKAP1-DT, ENSG00000275069, IGHMBP2, CUL5, AC135012.2, REDIC1, SEMA6A, AL121970.1, MCM9, BPHL, ENSG00000282827, MSI1, ZNF493, ENSG00000251445, TRAJ59, DEUP1, KDM5B,
RNY4, TTC14-DT, ZDHHC5, STAT6, ENSG00000223398, MT-TA, TENT5C-DT, ELL, CNOT7, AC087393.2, POLR1HASP, NSMCE2, PACS2, SPATA20, MORN2, SLC20A1, NUP210, C1GALT1C1L, MACROD2, CNPY4, MAPK11, AL138885.2, EIF4H, PLPP5, SEL1L,
PTP4A1, ST3GAL1, PRKCI, ENSG00000230021, RPL27A, ENSG00000224167, WHRN, CAPRIN1, AK5, GHR, POLR3F, RBM6, SPAG9, ENSG00000250222, ATP5PD, TMEFF2, PDE1B, P4HTM, PKP2, CCBE1, TMEM168, ANKRD53, ABCC11, ENSG00000230185, ENSG00000234261,
AC022784.3, ERG, INSR, SEC23IP, REPIN1, ENSG00000259827, NPM1P23, MTRES1, ANXA2, ENSG00000249838, MTLN, ZNF19, MIR3165, SLC38A10, TMSB15A, GARNL3, SEM1, MIR7-3HG, SLC35B4, NUDT21, GDPD1, DEAF1, PCSK9, TXNDC5, JAK2,
RUSF1, ADAM10, LINC00896, TNFAIP8, LOC100507250, TAT-AS1, ZNF546, ERP44, ENSG00000258633, TKTL2, ZNF845, NOL4L-DT, ENSG00000261832, ISCA2, CCDC28A, RNF187, SLC7A6OS, GDF5, SLC22A14, RNPC3-DT, ATG5, ENSG00000258256, TRIM37, SS18L1, HAMP,
PER2, CTDSP1, AC105206.1, LINC02356, SERP1, ENSG00000205464, ZNF585A, TRIP13, DUS3L, GPR39, APTX, SLC9A3-OT1, C2orf68, SEPHS1P6, GTF2A2, ENSG00000205622, ENSG00000258017, MIR3661, CYP7B1, DUSP22, ENSG00000152926, ENSG00000280004, MYO1F, ZNF525, DAZAP1,
RPSA, UBE2T, FIGN, GCHFR, RIOK3, ZNF25-DT, MATN4, DTL, KCNC3, AP001107.5, TMEM178B, ZNF610, CHRNB4, SLC5A6, GIT1, SLC38A9, EIF4EBP2, ENO4, TJP3, TDP2, SART3, LTV1, STK36, UQCC6, EIF3IP2,
PKD2L2, CCDC106, SGK2, QRICH1, SLC41A1, LOC105374655, RRP1, ANKRD66, H2AC7, AEBP2, ENSG00000214283, PLXNB2, AC211476.2, MTARC1, LINC01191, LINC00656, SCRN3, GPR158-AS1, PDZD8, TOMM7, MICU2, SNORA71D, ZNF784, ZFYVE9, COPS4,
SRD5A3-AS1, AC012313.9, VMP1, AC002465.1, PAAF1, MIS12, ZNF138, SIM2, MNMIP1, C14orf93, HOXA10, FXN, CEP128, KCNT2, AC087257.1, ZBTB11-AS1, STARD10, AC026316.2, CDK9, DOCK6, RNA5SP40, RFWD3, MARK3, ENSG00000273179, LARS2,
DCLRE1C, NRAS, ENSG00000233529, RN7SL440P, ENSG00000279121, EARS2, PRELID3BP5, ARFIP2, CRAMP1, OXA1L, HTR1E, RPP38, CASTOR1, SGTA, LYRM2, AP3M2, TMEM272, KCNK15, PEMT, LINC02611, TOM1L2, ENSG00000259925, SLC25A24, ENSG00000229626, SNORD15A,
WDR93, ENSG00000272146, AVL9, PGPEP1, DCAF1, KIFC3, B4GALNT3, F11-AS1, MIR4780, IGSF11, PMS2CL, SYPL1, NELFA, CHCT1, AC025766.1, TSLIG3B, KRTCAP2, LOC105370532, H3P1, ERGIC2, ZNF44, PCDHGC3, SDHAP2, LINC00471, ENSG00000230530,
ZNF107, CDK2, SHCBP1, POLR1C, IMP3, DIRAS1, ENSG00000238164, ATG4A, GARIN5A, ABHD5, AC092071.1, PCYT1A, AL008635.1, APEH, KLHL20, AC010327.5, TXNRD1, RNU6-951P, ENSG00000231513, ZNF862, MED7, UHMK1, KLHL10, ENSG00000254027, TMEM63A,
BRD1, SKIC2, SMO, AFG1L, HSDL2, ATP6V1E1, C10orf88B, OR2AG2, LOC105374042, PSMB7, AC104187.1, LINC01347, CCS, RNF139-DT, FBXL17, MKKS, MCF2L, NSUN3, VEZT, CETN3-AS1, ASAH1, WASL, MTX3, CATSPERH, RNF167,
ANKIB1, DYNLT4, ENSG00000228327, GOT1, ABCA11P, HSPBAP1, NAV3, EFCAB11, SUV39H2, REG4, IPO7, ZNF501, FRG1-DT, SPC25, MYCBP2-AS1, BOLA1, SLC5A9, MIR3190, ENSG00000218980, ENSG00000258653, HERC1, VRK2, CWC25, ENSG00000256950, AAR2,
SNHG11, SLC27A4, SYMPK, ZNF613, NSD3, MRPL2, PNCK, RABGGTA, DNAJC14, GTF2A1-AS1, IMMP2L, FBXO30, PPT1, GNPDA2, CYP27B1, FNDC3B, ENSG00000244720, PSMC5, POLR1G, SUGT1P3, RNF41, IFT22, C19orf47, RNF4, MYH10,
ENSG00000250343, EN2, ENSG00000273734, PRMT5, LINC01446, HOXA11-AS, TMEM258, SCARF2, TOE1, LDLR, AASDHPPT, ENSG00000278952, SPOCD1, PI4K2A, TUBGCP5, SYT7, ENSG00000246627, USP31, TXNL1, PTCD3, PGK1, SPO11, TYRO3, PLCE1, LOC100128059,
PIGL, INTS5, LCDR, DNAJB6P5, ROR1, AC007036.3, COL9A2, DEPDC1B, ENSG00000279048, ARL14EPL, TSTD3, RNA5SP465, PCCA, MCF2L2P1, NDUFB2-AS1, TXNDC9, AC117394.2, ADM, CHL1, LINC00189, AC091045.1, LMCD1, RHOQ, AC004943.1, ENSG00000228791,
E4F1, CD70, TYW2, ENSG00000279266, LINC02436, DNAH7, DNPEP, ATF4, POU5F1, ENSG00000282682, ATP5MF-PTCD1, MADCAM1, SUN3, RAPGEFL1, TRAPPC3, SRP19, SHD, FOXK2, GUCY1B1, MCPH1, COMMD6, LINC02709, AC093503.1, TRIR, ANKRD12,
MGAT4B, ESF1, WDR5B-DT, LYSET, ANKFY1, MPHOSPH10P1, ARHGAP19-SLIT1, RAD23B, NTAQ1, RASSF1, PSD2-AS1, GNA13, EEF1D, AC087289.5, HIF1A, DEPDC7, GREP1, ADAMTSL3, R3HDML-AS1, CS, MIR4695, HMGN2, CROCCP2, QTRT2, EXO5,
CPNE8, CLP1, DDIAS, TTI2, C6orf120, ENC1, CCDC57, UBXN8, ZNF630, ENSG00000230832, CCT2, TVP23A, AC011481.1, ACSF3, COPS6, ADAD2, MZT2B, ZNF232, ZEB2-AS1, ANAPC15, TEX11, ST3GAL3, RPL15, MIR548AW, MROH1,
ENSG00000254119, TMBIM4, CCNDBP1, THAP6, IL1R2, ENSG00000260156, RBKS, AP002433.1, ZNF354C, MIR4530, ENSG00000230910, RSU1P3, SMAD3, SLC52A3, ADAR, ENSG00000269054, MAMDC2, SPMIP9, OGFR, ENSG00000250536, ENSG00000272647, DHFR2, ATF7IP2, AL358933.1, CTNNB1,
SMIM13, PSMA6, QTGAL, EPC1, NCAPG2, COPS7B, LOC100507336, MT-CO1, UBXN6, RN7SL538P, GAS2L3, UTP11, RASSF4, HHATL-AS1, ENSG00000256465, ENSG00000267858, MEX3C, FOXP2, PCBD1, SESN3, ENSG00000228918, PPP1R35-AS1, MIR4289, GPCPD1, CETN1,
ENSG00000272980, RPL9, CAPZA2, TCF12, ACVR1B, FKTN-AS1, MYPOP, ANKRD62P1, PTPN4, FNTA, DHX34, PRPF40A, BCRP4, PDE11A, ENSG00000277795, RTN2, RSL24D1, MICA, RNPC3, NCAPG, H1-9P, H3C7, COMMD10, NBPF1, RPL18A,
ENSG00000259581, ZNF155, PRRC1, SMYD1, ACTR3C, PRPF19, RGS12, GPR137B, HNRNPA3, SLC9C1, LINC00921, EFCAB13, ZNF365, GATA1, GK5, GATB, C3orf85, TMEM179B, NDUFA9, ENSG00000257921, ENSG00000227973, SEPTIN5, PVT1, AP000547.3, KHNYN,
LOC107984643, HMGA1, ENSG00000270604, ENSG00000268790, CACHD1, SMC2, ZCWPW1, ADPRM, ENSG00000271040, GOLGA4, ARL6IP5, INPP4B, LOC105369728, SUMO2, NQO1-DT, SMAD5, NSUN6, MGAT1, HMGB1, ENSG00000260093, MIR802, ATP5MJ, EFCAB14, ENSG00000224311, AC243547.2,
DDB1, SPRTN, DNM1L, HDAC11, SLC32A1, ENSG00000272205, ENSG00000215367, LINC00207, ETNK1-DT, TMEM92, GALNT11, ZNF45, GUCD1, MIR4280HG, ZNF160, DNAJB9, CLTA, AC068473.5, CISD3, LINC00870, MIR219A2HG, IGFBP6, ENSG00000227543, MBD5, ENSG00000260927,
CLK1, DSG2, ENSG00000253173, ENSG00000229291, VPS13B, ATP5MC3, APEX1, ENSG00000224887, HAUS8, MPDU1-AS1, LINC00240, LCNL1, PSORS1C1, ZC3HAV1, B4GALT1-AS1, MTND5P11, ZNF821, FENDRR, ENSG00000258785, NDUFV2, CD46, STAB1, HLA-DPB2, PEPD, DYNC2I1,
SRCAP, ZDHHC23, NDUFS3, TSC22D2, ENSG00000276210, ARID1A, ENSG00000235101, COQ9, STAG3, CENPP, RRP1B, CEP162, ADK, TUBA3FP, NES, CBX3, ZNF726, GABARAP, IGFL4, NUDCD2, ZNF286B, CYB561D2, SMIM35, PYROXD2, ATG4B,
CEP295NL, LINC02454, FBXO24, PAXBP1, SUGT1P4-STRA6LP, ENSG00000280177, GJB1, MKX, DET1, NKAP, ENSG00000181222, ENSG00000119812, NBAS, CYP51A1-AS1, TAF1D, SHC2, DCPS, MIR204, PRKCA, AC015849.2, TMEM62, ENSG00000205056, PROM2, RERE, ERC1,
DISC1, TP53TG1, SFT2D1, ZSCAN21, CLPP, EIF2B5, AL158152.2, STK25, AC110285.6, ENSG00000233848, SECISBP2L, SNORA21, AC090164.2, RHOBTB3, CMBL, AC021188.1, ENSG00000227491, PUSL1, KANTR, CHCHD2P5, MKRN1, ENSG00000256825, ARF1, POP5, AC079801.1,
ACO2, AL353708.3, HES7, ZNF233, CSDE1, HNRNPH2, ANAPC2, TMEM259, TRIM33, GSPT2, CDC42SE1, ZBTB37, ARSK, ENSG00000278822, ZCRB1, ENSG00000223473, SNED1, ABCF1, RN7SKP64, DHRS13, LOC124900193, LRRCC1, ENSG00000231188, BORCS7, MCFD2,
RAD51AP2, ENSG00000233825, POP7, PTPRS, ZNF540, AC102953.2, ENSG00000273269, ASCC2, NRIP3, ELMOD2, PMS2P4, ENSG00000274760, POGLUT3, AL121892.1, RAB37, TENT5B, CUL7, SNORD52, RWDD4, ENSG00000163602, ASAP2, EMC9, SLC25A16, DBNL, COX5B,
PLEKHH3, PEX13, NUMBL, TRAPPC2, MTO1, ST8SIA5, CASK, TMEM191A, PABPC1L, RANBP17, PIPOX, LOXL1, VGLL4, P3H2, ZNF84, CXCL3, KMT5A, CROCCP3, ENSG00000275834, KLF6, MITD1, TBX10, C22orf31, ENSG00000257052, RFC5,
MED11, ZNF737, ZNF177, HIRIP3, ARAP1, ENSG00000238055, KIF17, ENSG00000264538, SEMA4A, SEC1P, RALY, CCDC137, ENSG00000240298, IFT70A, MORF4L2, VPS4A, TMEM37, PEX12, ODR4, TMSB4X, MRPL40, ENSG00000236269, SNRPA, TBKBP1, PSMD13,
PCBP1, ARSG, ZNF691, NPM1, ENSG00000064489, AC053503.5, PTBP1, CNOT2, AP2S1, SNRPE, PHF10, ZNF639, CLPTM1L, GUSBP2, AC092279.1, LOC101060035, SCARNA17, ENSG00000105889, CHST10, AL050327.1, ENSG00000254064, AL118558.3, ZNF322, TBC1D5, ALOX12P2,
PAN3, NIP7, LINC02908, RHNO1, EFCAB6, ENSG00000259350, SLC31A2, GPSM1, ENSG00000258504, BRSK2, OPN3, LIAS, ANKRD20A11P, NPAS1, STAP2, MCM6, ENSG00000279613, SCYL2, CAB39L, PPP1R12B, SLC29A2, BCL6B, NXT2, TMEM161A, LOC101929104,
ZFP69, ENSG00000278543, ENSG00000261424, TEX9, AC008572.1, PSMG3-AS1, UGGT1, LMAN1L, MIR3684, ARMCX4, AP3S1P1, ENSG00000239503, GATAD1, PLEKHM3, SNORD54, DHH-AS1, DCXR-DT, SACK1D, ENSG00000225969, COPS5, MFSD6, LOC101926907, KIAA0232, MBOAT4, MIR3178,
SLAMF6, CAB39, PTPN12, LOC105370921, GLMN, PIGO-AS1, ABHD14B, ENSG00000245904, ARRDC4, AC068389.2, ZNF451, LINC00705, RN7SKP114, TMUB2, COQ10B, NOP10, USP53, TENT2, SKA2, SMPD4BP, C1orf159, PRKAB1-AS1, CREBL2, USP1, COLGALT1,
ENSG00000251151, ZNF674-AS1, ENSG00000235408, RN7SKP160, ARMH3, PSD4, ENSG00000271361, ATAD3B, CALHM5, IFI16, RRAS, ZNF627, NUTM2B-AS1, PRPSAP1, APOOL, IL1R1, EGLN1, PIGBOS1, GBA1, ERVMER34-1, AL031008.1, MRGPRF, ZNF497, FOXD3-AS1, ENSG00000272662,
PSMC3, ALDH7A1, PSMD4, PINX1, SNORD48, ENSG00000281501, HYMAI, KIAA1328, ENSG00000269388, GDF15, ALKBH2, ABHD8, AC005324.5, FBXO8, SP4, SPAST, DPY19L2P2, ENSG00000260018, NDST1, CETN3, LSM8, SFSWAP, MIR4453HG, SMC1A, PCLO,
FO704657.1, ENSG00000279362, FAN1, RN7SL371P, FAM78A, NR1D2, ENSG00000253553, L2HGDH, SUN5, GPR78, HSPB2-C11orf52, ENSG00000261242, DYNLT1, MIR6809, ST13, ACTR6, ANXA6, C8orf82, C8orf44, MTHFD2, TMC8, EME1, TAB1, RPS11, MOCS2-DT,
IER2, IKZF3, PCDH10, TMEM167B-DT, XPOTP1, MZT1, FUT7, RN7SL322P, HLA-DPA1, NAA16, NCALD, COG3, CARD8, CBX4, LINC00606, LOC105369306, CXCL2, ENSG00000267142, ZNF429, AL137856.1, DNAJC5, ZNF277, NAPRT, AL160313.1, RNF182,
TLN1, UBIAD1, AC007448.3, CYP51A1, GPATCH3, TYW1, TNPO3, RSU1, BANF1, IDI2-AS1, CNOT11, TM9SF4, CDKN1A, BRME1, PIGO, TADA1, ENSG00000228286, CDCA7, DNAJC30, AL109614.1, RPP30, MIF4GD-DT, MAGOH, ENSG00000249650, FSBP,
NCAPD2, SHARPIN, UBE2F, CFAP298-TCP10L, MEGF8, PSENEN, NDUFAF5, SIRAL2, ENSG00000273129, CYB561, PYURF, AC118755.2, SYNGR4, CRPPA-AS1, TIMM17B, ENSG00000277465, ENSG00000213904, B3GNT9, LOC100422549, NMB, ASTE1, HARS2, ACRBP, RAB4A-AS1, DYNC2LI1,
BET1, C2CD3, ZDHHC21, TBX1, OSCAR, RBM12, USP28, CDC5L, SNX11, MDH1B, PALS1, DDIT4, USP30, NFIC, BBC3, FEN1, IFT38, TMTC3, TM2D3, MLXIP, ENSG00000261220, JUN, SLC4A9, AC000403.1, SLC39A9,
AC124276.1, COA5, CCDC69, ITPR3, PPFIA3, MED25, TMEM64, LINC01623, ANKRA2, UBE2E2-DT, ENSG00000255254, USO1, ATE1, KNOP1, HARS1, RPL26, SCO1, CCDC62, VMAC, DTNB, ENSG00000232022, CHD6, PANK1, NR2C1, OTUD4,
ACAP2, WDR36, PPM1K-DT, TLN2, SEPSECS, RNU6-1271P, REL-DT, CNOT8, ALG2, RN7SL812P, ZNF214, CDK5RAP2, MIR193B, SH3YL1, RABEP1, NT5C3A, ENSG00000273596, NDUFAF6, AC010997.2, EFTUD2, LOC105379109, ELAVL2, UBXN4, GNG10, AP001625.2,
ZNF683, VASP, EGLN2, N4BP2L2, MIR4258, TMEM161B-DT, ATP6AP1-DT, SORBS2-AS1, PMPCB, CREB3, CYTH2, AGO2, PKD1L2, ESRP2, LRIF1, ZNF675, MYL5, TBCC, PPP3R1, MT-TL2, TMX2, ATR, G6PC3, RPL34P17, MALAT1,
PPP2R3B, MBLAC2, ENSG00000236333, HDIP1, ISG20, RELN, RHPN1, GCSH, BRAT1, TRIM23, NGEF, SF3A3, PODNL1, TMEM9, ENSG00000236164, DHCR7, ALDOC, AC007491.1, NFIX, BOD1, RAG2, GGPS1, COX7A2, USP14, CIC,
ANKRD34A, CCDC9, ENSG00000204709, ENSG00000250156, UFSP1, YWHAB, AP001596.1, PHTF1, SRGAP3, DIMT1, EPN1, COQ5, AC073389.1, ZNF521, RPS26, ZNF273, SNORD12C, ENSG00000278484, PDE6D, SOX10, FOXI3, NR4A3, SEMA5B, ENSG00000282278, NPRL3,
TRIM41, RPL14, DGKE, ENSG00000272822, SLC39A13, NTRK2, TMEM234, ENSG00000249494, ENSG00000229858, OPA1, CAPN14, LOC124904642, C4orf46, MFF-DT, SLC8A2, ENSG00000260572, ENSG00000206144, LMNA, ENSG00000254762, ANO6, AC009093.2, RYK, SLC37A4, IARS1, RPUSD4,
CLIC1, LOC124900256, CKAP2L, ENSG00000196951, NDUFV3, ZMAT5, RHOC, ZNF776, PPTC7, KMT2C, ERCC1, IZUMO1, SLC9A1, AC104184.1, KLHDC10, TP53RK, ENSG00000267658, TMEM254, CHMP7, DCUN1D5, GLMP, CRAT, CCDC47, POMK, TMEM165,
MNX1, IL17RA, ZNF221, ENSG00000174840, ZBTB6, LOC100289230, PLEKHG4, ZNF98, ELP1, NAA15, MIR4999, HEIH, TRAPPC1, NAPB, INCENP, ENSG00000181135, ZNF843, ENSG00000226419, KIFC1, ENSG00000180385, AL390719.2, FAM3A, ENSG00000206828, FER1L6-AS2, GAS7,
POU2AF1, CAV1, PLEKHA8, NACAP10, APOL2, ZNF530, ANO7, ORMDL1, TRAPPC8, RNU6ATAC, THNSL2, PCDHA10, CRLS1, BRPF3, NUDT19P5, CALM1, SYCE3, PGCKA1, SGK1, TMEM186, ENSG00000257303, WT1, OTX1, CDK2AP2, SPTSSB,
LRRC8E, Z93930.2, C5orf47, CRIPT, HSPB9, AC012506.1, ENSG00000269693, ABI3BP, DNAAF4, PIGW, ZNF624, PHF21A, ENSG00000234678, RACGAP1, ENSG00000255236, NR4A2, ENSG00000249141, SEC23A, DNAJC9-AS1, H2AC12, CABP7-DT, SNX16, WRAP53, NUSAP1, ENSG00000260669,
ABHD14A, RNVU1-19, IFT172, SERPINA1, PISD, SLC35A4, LHX4, LINC01547, AL596087.3, RAB33B-AS1, MRTFA, ENSG00000279599, NDUFAF8, HSP90AA1, PLLP, UBE2Q1, C19orf53, CD68, FAM111A, ENSG00000223595, LOC101928855, ZFYVE27, COX7A2L, ZNF436-AS1, SLC9B2,
ENSG00000234775, ENSG00000230813, WIPF1, BAHD1, ESRRA, PCDH12, FUNDC1, MDK, GIGYF2, NSMCE4A, TENT5A, ENSG00000228350, HOXC5, ACBD4, KLHL17, LOC100289470, ENSG00000255508, CDIPTOSP, CUL1, ARF6, PARP11, SNAP91, FNIP1, CCDC163, S100A11,
C20orf141, ZSCAN31, EP400P1, COMMD1, LGR6, RCC1, YWHAZ, GULP1, AC114489.1, TRIM68, DCTN4, CCNJ, ATP6AP2, ZBTB11, GLRX5P3, ENSG00000235369, ENSG00000259943, CCNB3, LOXL3, RETREG2, ZNF668, AL596094.1, INHBA, Z98752.4, ZNF772,
ENSG00000236519, ENSG00000262001, RUVBL1, AP000879.1, ZNF56P, ENSG00000245910, RPL22, SNHG17, CDH26, RINT1, LTN1, MIR3181, FAM218A, ATP2B1, LDHB, PPAN-P2RY11, SPTLC1, YPEL1, ZDHHC20, FOXN2, AKAP7, ZNF484, STARD6, LOC100507053, DORIP1,
AC005329.2, EFNA1, TRAPPC12, CELSR1, LHPP, ASB7, PRPF38B, DAD1, RDH10, AC007663.3, ENAH, NR2F6, CGB7, MECR, ZNF347, FGF23, ENSG00000266929, TFB2M, PGBD5, METTL26, ENSG00000215237, RPS27AP4, MVB12A, MFHAS1, RAP2B,
PA2G4, PTGES3L-AARSD1, FBXO21, ACCS, ALG10B, NPHP3-ACAD11, H3C11, NBEAL2, NOC4L, MOK, FDPS, CASP8, AP003031.1, RNF26, RFKP2, ENSG00000228288, SRRM5, ENSG00000272894, ENSG00000196605, ENSG00000274409, CCDC66, RNPS1, TEX14BP, DIS3L2, HECW1,
ENSG00000277496, RN7SL832P, NFE2L1, GPA33, NIPSNAP3B, TMEM18, RNA5SP103, CTDSPL2, ENSG00000277324, FGFBP2, AL161669.3, PRPF40B, ZBTB3, MIR218-2, ENSG00000227702, BTG3-AS1, GXYLT1, MBD3L1, THOC2, GADD45GIP1, CCRL2, COQ6, DIAPH2, DOLPP1, ECI2,
OSBPL9, EXOSC7, ENSG00000250629, HSPE1-MOB4, UBE3A, RNF13, CYP3A5, TRAM2-AS1, CHAMP1, ADAMTS9, TLR4, SGSM3, ENSG00000269107, MTF2, ENSG00000256646, CTU2, GHRHR, RNU2-17P, LINC02361, ZNF8-ERVK3-1, CLIP2, SUGP1, HOXB6, PLAAT3, MIA2-AS1,
ERRFI1, TLCD4, ENSG00000242195, ABCA6, PIK3R1, WDR81, GSK3A, ASB6, FAM220A, CABLES1, SERTAD3-AS1, SNX25, ZNF169, CEP43, ENSG00000228283, ETNK2, TUBD1, STK31, PPP1R15A, SETDB1, AC090970.1, AK7, CDYL-AS1, HDGF, COL9A3
